# PMC2810662-gb-2009-10-11-r121-S6.XLSX-Sheet2-STAT3 STAT3

Organism: Homo sapiens
Source: Enrichr library Rummagene transcription factors
Set type: gene sets mined from supplementary tables of open-access papers
Resource: https://rummagene.com/

Genes (10):
- BCL6 (BCL6 transcription repressor)
- CBFB (core-binding factor subunit beta)
- E2F2 (E2F transcription factor 2)
- EGR1 (early growth response 1)
- ETS1 (ETS proto-oncogene 1, transcription factor)
- FOS (Fos proto-oncogene, AP-1 transcription factor subunit)
- FOSB (FosB proto-oncogene, AP-1 transcription factor subunit)
- MAFB (MAF bZIP transcription factor B)
- NFATC2 (nuclear factor of activated T cells 2)
- RARG (retinoic acid receptor gamma)

Study: PMC2810662
